Organism: Homo sapiens
Source: ChEA3 tissue library, muscle
Content: genes co-expressed with the factor in samples of this tissue

Co-expressed genes (300):
FER, NBPF9, TMEM67, ZNF320, RABGAP1L, ZNF224, PPIP5K2, ZNF611, SREK1, S100PBP, SMAD2, PLEKHA5, ZNF8, PFN1P2, GK5, ZNF37BP, FLVCR1, DNAJC10, DMXL2, EFHC1, DDHD1, ZC3H14, CCDC14, ZNF813, CSPG4P12,
USP6NL, CLEC2D, PEAK1, ZNF655, PHACTR3, ZNF439, NPHP3, RP11-722G7.1, STXBP4, ZNF382, WSB1, REPS2, ZNF529, DMTF1, CCDC40, PXYLP1, RP11-382A20.3, GATAD1, KRABD5, UGGT2, POLI, HTR4, ZKSCAN1, ZNF660, ZNF765,
CNKSR3, TTC14, XKR4, RBM5, GSDMB, PHLPP2, RSPRY1, CEP43, HACE1, ZNF347, ZNF587, TBCK, ZFP82, SLC35A3, FBXL2, GOLGA6L9, MYEF2, MAGI2, VPS13B, AVL9, ATXN3, CEP126, ZNF677, ZNF470, SBF2,
ZNF37A, P2RX4, CDKL5, ZNF525, ALPK1, SFT2D2, PRDM5, ZNF621, CC2D2A, PARP8, CERS5, ST8SIA1, NSD3, NKTR, SERINC5, CA5B, INTS6, PTCHD1, TYW5, SCD5, ZNF562, SSBP2, MST1L, FAM227A, FAR2P2,
ZNF431, LUC7L, AGO3, ALG9, NCBP3, ZNF483, PNISR, TTC39B, ATM, SLFN13, USP49, ZNF154, RP11-124L9.2, GOLGA2P5, ZFP14, B4GALNT2, ABI2, RAD51D, INTU, FAR2P1, HELB, IRAK1BP1, MMS22L, PUS7L, KCNH8,
ADAM28, ACER3, ODF2L, ZNF28, NAPG, GIPR, WTIP, DNM1P51, PLEKHA1, SRGAP2C, DGKE, SLC4A8, MACC1, ANKRD36B, CLN5, NEGR1, NAIP, ZNF334, ZNF426, BBIP1, KCNMB3, BTAF1, ZNF788P, REL, ZNF486,
ZDHHC15, CNTNAP3B, SLC30A4, IL1RAP, SLC5A12, RPL23AP82, TMPRSS4, TRPM7, ALDH7A1, GNB5, AACS, ZNF780A, ZKSCAN8, RABL2A, DGKH, ACSBG1, ZNF675, SLC30A10, ZNF26, NAALADL2, MTAP, RSRP1, MARCHF1, FRMPD2, CFAP44,
CFL1P1, SACK1F, TCTN1, ZNF585B, USP33, SCIN, ZC3H12B, ZNF826P, SZT2, SFXN2, NOPCHAP1, DPY19L2P2, CNOT2, USP8, POU5F2, TBC1D32, FBXO22, DNAH7, TMOD2, CCDC144BP, TMEM170A, PAAF1, TIGD1, ZKSCAN3, ZNF43,
WHAMMP3, NADSYN1, ZNF480, CFAP91, TPM3P9, OCLN, CPN2, CAPS, BCAS4, HSD17B2, RP11-749H20.3, RP11-646I6.3, ZNF225, ZMYM2, SCAI, FSIP2, ZNF493, GCSAML, KCNMB1, CRYBB2P1, ABCB11, FOXP1, ZNF667, ALG13, SPIRE2,
CCDC144A, ADGRV1, CCDC144CP, TMEM106B, RBM47, ATP10B, ZC3H11D, NEXMIF, ACSM3, PGBD2, REV3L, GPALPP1, ARHGAP15, SPEF2, LRRC57, SLC35A5, SEPTIN14, LTO1, NME7, ZNF430, ADAM32, LCLAT1, RPAP2, C12orf76, UGT1A1,
FBXO24, CFAP69, ZNF445, ZNF793, ARL10, TMEM168, APOL4, TTLL3, RSPH3, NRXN1, IQCF3, MYO5B, SRD5A1, ZNF519, C2orf81, ALG10B, TRAF5, SPATA6L, SLFN12L, TPCN2, ARSD, MTRFR, DISP2, TEX9, ZFYVE16,
SERPINA10, RANBP17, HYDIN2, DNAL1, KCNE4, ARHGAP28, TEX35, PCDHA4, CCDC90B, CSTPP1, CFAP221, ZNF665, UGT1A7, CYP46A1, ITK, RP11-313J2.1, RP11-726G1.1, ZNF891, NAA11, TCAF2, NAPB, EPPIN, ACSM2A, ZNF326, FCRL5

Transcription factor: ZNF83 (zinc finger protein 83)
